Set: digestive enzyme secreting cell
Species: Danio rerio
Database: FishEnrichr library Anatomy GeneRIF Predicted zscore
Set type: genes predicted for the term from their co-expression with genes already linked to it

Genes (46):
plxnb2a.1, meis1b, hapln1a, col4a6, itga8, lama5, frem3, itgb1a, pdgfra, lrp5, lamb1a, nr2f1a, boc, hmcn2, fzd2, sulf1, col4a5, cdh2, frem1b, notch3, cemip2, amotl2a, isl2a, col12a1a, gli2a,
col2a1a, sparc, crabp2a, cdon, gli2b, enc3, ihhb, fbn3, fras1, znf503, wnt5b, epha4a, myh9a, myo1b, sox9a, cav1, ptch2, loxl3b, myh10, yap1, sec31a
